Organism: Candida albicans SC5314
Source: Gene Ontology annotations
Aspect: molecular function
Evidence codes: IBA biological aspect of ancestor

Genes annotated directly (1):
- HET1 (Het1p): enables, IBA

GO term: ceramide 1-phosphate binding
Binding to ceramide 1-phosphate.
Identifier: GO:1902387
Parent terms: is a phospholipid binding; is a anion binding; is a ceramide binding
